Gene list: PMC7966997 SF4
Species: Homo sapiens
Database: Enrichr library PFOCR Pathways 2023
Study: PMC7966997
Set type: genes read from a pathway figure of a published paper
Resource: https://pfocr.wikipathways.org/

Genes (11):
PRKCB, GRB2, PIK3CA, EGF, MAK, PRKCA, EGFR, STAT3, HRAS, MAP2K4, MAPK8
